Organism: Xenopus tropicalis
Source: Alliance of Genome Resources disease annotations
Evidence codes: IEA electronic annotation

Associated genes (1):
- pip5k1c (phosphatidylinositol-4-phosphate 5-kinase, type I, gamma): implicated via orthology, IEA based on PIP5K1C (Hsa)

Disease: neurodevelopmental disorder with intellectual, visual, and language impairment
An autosomal dominant intellectual developmental disorder that is characterized by these cardinal features as well as motor delay, seizures, microcephaly, and dysmorphic features and that has material basis in heterozygous mutation in the PIP5K1C gene on chromosome 19p13.
Identifier: DOID:0081466
Parent terms: is a autosomal dominant intellectual developmental disorder
